iModulon: Genomic-2 iModulon
Species: Bradyrhizobium diazoefficiens USDA 110
Database: iModulonDB, dataset modulome
Regulator: Genomic
Function: mutated nodW gene and an overexpressed nwsB gene
Category: Genomic
Method: independent component analysis of an RNA expression compendium
Expression variance explained: 0.38%

Member genes:
- blr4257
- blr4260
- blr4259
- blr4262
- blr4261
- bsr4258
- blr4263
- bll4252
